Organism: Mus musculus
Source: miEAA, miRTarBase mature

microRNAs (3):
- mmu-miR-223-3p
- mmu-miR-301a-3p
- mmu-miR-9-5p

microRNA set: Socs5
